Flared Metaphysis
Homo sapiens, Harmonizome dataset DisGeNET Gene-Phenotype Associations

The presence of a splayed (i.e.,flared) metaphyseal segment of one or more long bones. (Human Phenotype Ontology, HP_0003015)

Link: https://www.disgenet.org/browser/0/1/0/C1850135
Set type: phenotype
Association: gene-phenotype associations curated from genetic association studies
Measurement: genetic association by data aggregation from genome-wide association and other genetic association studies

Genes (31):
- B3GALT6 (beta-1,3-galactosyltransferase 6)
- COG4 (component of oligomeric golgi complex 4)
- COL11A2 (collagen type XI alpha 2 chain)
- COL2A1 (collagen type II alpha 1 chain)
- DDR2 (discoidin domain receptor tyrosine kinase 2)
- DDRGK1 (DDRGK domain containing 1)
- ERCC1 (ERCC excision repair 1, endonuclease non-catalytic subunit)
- FAM111A (FAM111 trypsin like peptidase A)
- FGFR3 (fibroblast growth factor receptor 3)
- FIG4 (FIG4 phosphoinositide 5-phosphatase)
- FLNA (filamin A)
- GJA1 (gap junction protein alpha 1)
- KIF22 (kinesin family member 22)
- LBR (lamin B receptor)
- LIFR (LIF receptor subunit alpha)
- MMP13 (matrix metallopeptidase 13)
- NANS (N-acetylneuraminate synthase)
- NPR2 (natriuretic peptide receptor 2)
- OSTM1 (osteoclastogenesis associated transmembrane protein 1)
- PCNT (pericentrin)
- PEX7 (peroxisomal biogenesis factor 7)
- PTCH1 (patched 1)
- PTDSS1 (phosphatidylserine synthase 1)
- PTH1R (parathyroid hormone 1 receptor)
- RUNX2 (RUNX family transcription factor 2)
- SH3PXD2B (SH3 and PX domains 2B)
- TAPT1 (transmembrane anterior posterior transformation 1)
- TCIRG1 (T cell immune regulator 1, ATPase H+ transporting V0 subunit a3)
- TRPV4 (transient receptor potential cation channel subfamily V member 4)
- VAC14 (VAC14 component of PIKFYVE complex)
- XYLT1 (xylosyltransferase 1)
